GO term: cell adhesion molecule binding
Species: Rattus norvegicus
Database: Gene Ontology annotations
Description: Binding to a cell adhesion molecule.
Identifier: GO:0050839
Synonyms: CAM binding
Parent terms: is a protein binding
Child terms with annotated genes: integrin binding (138); cadherin binding (62); cell adhesion mediator activity (77)
Aspect: molecular function
Evidence codes: IBA biological aspect of ancestor; IDA direct assay; IEA electronic annotation; IMP mutant phenotype; IPI physical interaction; ISO sequence orthology; ISS sequence or structural similarity; TAS traceable author statement

Genes annotated directly (33):
- Adam8 (ADAM metallopeptidase domain 8): enables, IBA; ISO
- Anp32a (acidic nuclear phosphoprotein 32 family member A): enables, IPI with Ncam1 PMID:15865439
- Cadm1 (cell adhesion molecule 1): enables, IPI with RGD:1313848 PMID:18003830; IPI with RGD:1322221 PMID:18003830
- Camlg (calcium modulating ligand): enables, IPI with RGD:69659 PMID:11762198
- Cd226 (CD226 molecule): enables, IBA; ISO
- Cdhr2 (cadherin-related family member 2): enables, IBA; IEA; ISO
- Cdhr5 (cadherin-related family member 5): enables, ISS; IBA; IEA; ISO
- Cldn7 (claudin 7): enables, IPI with Epcam PMID:19276185
- Ctnnd1 (catenin delta 1): enables, IPI with Cdh2 PMID:19166962
- Cxadr (CXADR cell adhesion molecule): enables, ISS; IBA; ISO
- Ezr (ezrin): enables, ISS; IBA; ISO
- Fga (fibrinogen alpha chain): contributes to, ISO
- Fgb (fibrinogen beta chain): contributes to, IEA; ISO
- Fgfr1 (Fibroblast growth factor receptor 1): enables, IPI with Nfasc PMID:19666467
- Grin2a (glutamate ionotropic receptor NMDA type subunit 2A): enables, IPI with Dlg1 PMID:16540568; IPI with Dlg3 PMID:16540568; IPI with Dlg4 PMID:16540568
- Grin2b (glutamate ionotropic receptor NMDA type subunit 2B): enables, IPI with Dlg1 PMID:16540568; IPI with Dlg3 PMID:16540568; IPI with Dlg4 PMID:16540568
- Itga4 (integrin subunit alpha 4): enables, IMP PMID:9773789; IEA; ISO
- Itga5 (integrin subunit alpha 5): enables, IDA PMID:12821041
- Itga7 (integrin subunit alpha 7): enables, IDA PMID:1315319
- Itgb2 (integrin subunit beta 2): contributes to, IMP PMID:16825578 | enables, IEA; ISO
- Itgb4 (integrin subunit beta 4): enables, TAS PMID:8026337
- Msn (moesin): enables, IBA; ISO
- Nlgn1 (neuroligin 1): enables, IPI with UniProtKB:Q63373 PMID:15797875; IPI with UniProtKB:Q63373 PMID:19730411; IEA
- Nlgn2 (neuroligin 2): enables, ISS; IEA; ISO
- Nlgn3 (neuroligin 3): enables, IPI with UniProtKB:Q63373 PMID:15152050; IEA
- Nptn (neuroplastin): enables, IDA PMID:10759566
- Nrxn1 (neurexin 1): enables, ISS; ISO
- Nrxn2 (neurexin 2): enables, ISS; ISO
- Ptpn11 (protein tyrosine phosphatase, non-receptor type 11): enables, IPI with Pecam1 PMID:9388260; IBA; ISO
- Sdcbp (syndecan binding protein): enables, IPI with L1cam PMID:11152476
- Shtn1 (shootin 1): enables, IPI with L1cam PMID:18519736
- Src (SRC proto-oncogene, non-receptor tyrosine kinase): enables, IPI with Ceacam1 PMID:19948503
- Tenm2 (teneurin transmembrane protein 2): enables, IDA PMID:21724987; ISO

Genes annotated directly: enables, IBA (26):
Rdx, Pcdhb2, Dchs2, Tjp1, Pcdh8, Pcdh9, Pcdhb15, Tgfbi, Pcdhb12, Pcdha4, Cdh16, Pcdhb1, Pcdh12, Pcdh17, Cdhr1, Nphs1, Cdhr3, Pcdh20, Postn, Kirrel3, Pcdhb17, Pcdhb22, Kirrel2, Pcdhb4, Kirrel1,
Pcdhb9

Genes annotated directly: enables, ISO (18):
Pvr, Itgb1, Afdn, Jaml, Cd1d1, Pkp3, Jup, Dsg2, Ptpn6, Ptprd, Sell, Slc14a2_v3, Ptprf, Fgg, Slc14a2, Ntng1, Lrrc4c, Cpe

Genes annotated directly: enables, IEA; ISO (8):
- Nectin1 (nectin cell adhesion molecule 1)
- Itgal (integrin subunit alpha L)
- Vcam1 (vascular cell adhesion molecule 1)
- Cdh1 (cadherin 1)
- Nectin2 (nectin cell adhesion molecule 2)
- Itgb3 (integrin subunit beta 3)
- Itgb7 (integrin subunit beta 7)
- Nectin3 (nectin cell adhesion molecule 3)

Further genes annotated to more specific terms (231):
Nos2, Vwf, Thbs1, Fgf1, Slc6a4, Cdh22, Tspan8, Igf2, Fap, Hmgb1, Lingo2, Utrn, Anxa7, Itga3, Tspan4, Cdh2, Igf1, Adam9, Fermt1, Myh9, Gpnmb, Cldn3, Il1b, Acvr1, Itgb5,
Lamb2, Lcp1, Ptn, Itgb6, Cntn5, Gsk3b, Nisch, Egfr, Lgals8, Ccn1, Dchs1, Cx3cl1, Izumo1, Ptprt, Psen1, Fbn1, P4hb, Cdh26, Ptpro, Adgrl3, Cdh5, Calr, Actn1, Itgam, Spp1,
Nexn, Gldn, Ptprj, Madcam1, Gfap, Tnr, Ccn5, Itgad, Cd2ap, Itga10, Mip, S1pr2, Pkp2, Cntn4, Tnc, Mmp14, Isg15, Cdh20, Thy1, Ctnnal1, Arvcf, Itga6, Ctnnb1, Nfasc, Ctnna1,
Svep1, Tnn, L1cam, Ptk2, Cnga3, Sfrp2, Cib2, Ccn3, Nrg1, Olfm4, Pkp1, Kdr, Akap5, Lrp12, Nrcam, Fermt3, Lrrc4b, Dab2, Cd200l1, Itgax, Vtn, Itga2b, Cdh10, Pxn, Mfge8,
Mmp24, Dscaml1, Dag1, Cdh8, Dst, Col16a1, Ibsp, Cd40lg, Ptprb, Cd46, Ppial4d, Ppia, Cdh15, Casr, Cdh17, Plpp3, Itga1, S1pr3, Icam1, Ilk, Ctnna2, Sirpa, Cdh13, Ninj1, Cldn6,
Cttn, Clstn2, Esam, Cd209d, Obscn, Jam3, Ank3, Nos3, Ndrg1, Cdh7, Esm1, Lamb1, Numb, Cd151, Cdh9, Ptprm, Ccn2, F11r, Lama5, Col4a3, Thbs4, Tbc1d2, Icam2, Epcam, Cdh18,
Cd200r1, Cd81, Ppp1ca, Cntn1, Adam15, Ccn4, Ptprz1, Nectin4, Cdh12, Fxyd5, Plxnb3, Cd177, Plaur, Dscam, Itgbl1, Cdk5r1, App, Fbln1, Cd9, Clstn3, Col3a1, Fbln5, Nf2, Gfra1, Tmigd1,
Pdia4, Tcam1, Dmd, Cntn2, Bcam, Cxcl12, Itga2, Angptl3, Ptprh, Ptpn2, Itgb8, P2rx4, Emilin1, Cd47, Timp2, Ninj2, Syk, Cdh24, Myot, Rtn4, Clstn1, Bsg, Lyn, Selp, Sema7a,
Jam2, Tln1, Itgb1bp2, Igsf9, Ctnna3, Cdh6, Cldn19, Frmd5, Neo1, Itga9, Fn1, Icam5, Fgf2, Icam4, Itgav, Itgb1bp1, Lrrc4, Adam17, Bmpr2, Emb, Cd200, Comp, Trpc4, Emp2, Prkca,
Cdh11, Mmrn1, Itga11, Prom1, Rpsa, Npnt
